Transcription factor: ZSCAN5B (zinc finger and SCAN domain containing 5B)
Species: Homo sapiens
Database: ChEA3, Enrichr query co-occurrence library
Content: the 300 genes that most often appear with the factor in gene lists submitted for enrichment analysis

Co-occurring genes (298):
VSIG2, TINAGL1, CXCL10, CACNA1A, LGALS12, EGR1, TEX14, PLPPR3, DLEC1, CADPS2, MMP25, AURKB, CPA4, NCOA3, HOOK1, NEFH, GDF15, SPIC, S100G, TULP2, SLC34A2, STAG3, PTP4A3, KCNJ12, PDPK1,
CHD6, HNF1A, HSD17B14, CHEK2, CPSF4L, DDR2, DUSP29, ADH7, ZFP42, DPYSL2, TTN, ACCSL, PCDHB16, TCL1A, AASS, NOL6, SLC15A1, DPPA2, IGFBP2, NAPSA, LRRC2, PRDM14, FGFR1, USP29, GJB3,
IER3, SGK3, CXXC1, VWF, HESX1, SOAT2, CDKN1A, CYP21A2, HORMAD1, SBDS, PGLYRP1, NLRP5, DMGDH, CDHR1, GTSF1L, COBL, C3, PRAMEF12, FKBP10, AURKC, OTX2, ZYG11A, LEFTY2, HOOK2, TTLL6,
PFKP, GPAT2, MOCOS, AQP3, NLRP12, APOE, HSD17B2, LIPC, TEX11, C1QTNF1, MOV10L1, RGS11, PLA2G5, CPNE9, DPPA3, ICAM1, MCF2, SIX1, MYC, LAMA4, NPPC, LY75, POLR1B, STK31, ANO9,
BHMT2, ACSBG2, PKHD1, RAPSN, PRKCSH, SLC7A11, SLC5A11, KRTDAP, EGR2, FADS1, KHSRP, FETUB, MORC1, ZFP57, NR5A2, LOXL2, DMTF1, NANOG, RYR1, RBMXL2, DUSP14, EDN1, TG, CELSR1, GLDC,
NPR1, TDRD12, CDH15, CCM2, RYR2, SMIM29, ITPKA, SULT2B1, CALB2, AIRE, AK7, SH2D4B, DCSTAMP, FBXO15, SOX2, ANKRD35, RPP25, TAF7L, DSP, MEP1B, PCDHB2, BHLHE40, TNNT1, CD79B, LIPH,
PGC, LGALSL, DNAH17, FCGBP, PIPOX, CCL2, KLHL10, GTPBP4, JAM2, GUCA1A, LRIG1, KRT7, NPL, ATF3, CCNA1, GJB5, NLRP14, DLGAP2, MYOM2, ACTA1, CNN1, SGK1, MYPN, DNMT3L, MYO1G,
ATP12A, ANGPTL4, APOM, QPCT, ABCC2, ETV5, RASGRP2, RBM44, KDM5B, PPP1R14D, CPNE1, LRRC34, KLF2, GPX2, SLC7A8, TGM1, SERPINE1, CHAC1, LRRIQ4, FOXN4, ALPK3, TMPRSS5, TLE6, GSC, PLA2G10,
ALPK2, GADD45B, MAEL, JAG1, LBP, SNAI1, ATP6V0A4, NPHS1, PKN1, SALL1, NR0B1, TBX21, AOAH, SLC44A4, CIDEA, MYOF, TFAP2C, SMTNL1, SERPINB8, ANKRD45, SALL4, LEF1, LPAR1, KLF4, EN2,
STRA8, A2M, POU2F3, OOEP, MMP19, XAF1, ITGAE, SLURP1, DUSP12, PAEP, DMRT1, NR1I3, CHIT1, CUBN, SLC27A2, PDE4DIP, TCEA3, SLC4A4, FXYD4, EPS8L1, FZR1, PITRM1, RPL10L, ADGRV1, ITGB7,
TBX1, PNLDC1, TGIF1, TFCP2L1, MSC, FMO4, FRAS1, FLT3, BCL2L14, NUPR1, SYCE1, MMP12, GGT1, OBSCN, PECAM1, UPP1, KIFC1, COL6A5, ZBP1, FREM2, JAKMIP1, ADGRD1, DNAJC5G, TBX3, DHX8,
CPAMD8, LDHC, SLC1A5, TEX101, KCNU1, EOMES, CCT6B, CLDN7, ALDOC, CALCOCO2, PTCHD3, HOXC13, ABCB1, MYBL2, GPRIN1, NLRP6, FBF1, HSPB1, TEAD4, FOLR1, NR1D1, ODAD4, CCNB1IP1
